Organism: Saccharomyces cerevisiae S288C
Source: Alliance of Genome Resources disease annotations
Evidence codes: IEA electronic annotation

Associated genes (1):
- LIP2 (lipoyl(octanoyl) transferase LIP2): implicated via orthology, IEA based on LIPT2 (Hsa)

Disease: neonatal severe encephalopathy with lactic acidosis and brain abnormalities
A mitochondrial metabolism disease characterized by onset at birth of progressive encephalopathy with little or no psychomotor development and brain abnormalities, including cerebral atrophy, cysts, and white matter abnormalities, associated with increased serum lactate that has material basis in compound heterozygous mutation in the LIPT2 gene on chromosome 11q13.
Identifier: DOID:0070752
Synonyms: lipoyl transferase 2 deficiency; lipoyltransferase 2 deficiency; LIPT2D; LIPT2-related condition; NELABA
Parent terms: is a autosomal recessive disease; is a mitochondrial metabolism disease; is a brain disease
